# CUL4A (cullin 4A) (part 2 of 4)

Organism: Homo sapiens
Source: GTRD 20.06
Method: at least one ChIP-seq meta-cluster of the factor in the promoter, -1000 to +100 bp from the transcription start site

Bound genes, continued:
SMARCD1, ENSG00000225579, KCNN4, DARS1-AS1, AC245884.8, PIWIL1, HNRNPK, JAK1, LOC101928335, INKA2, ENSG00000253560, CCDC93, BLVRA, TMEM218, HSD17B1, ENSG00000279956, AC090791.1, TMEM18, S100A7A, LINC01427, AC087521.1, ITGA10, NAGK, NEUROD2, KCTD9,
AC009955.3, BCAP31, MIR3659, S100A14, TTLL6, MRPS23, ENSG00000204188, C1QL2, GATA2, TERF2, AC011498.1, GBF1, AC010451.2, NT5C3B, AADACL3, ENKD1, ZNF71, ZBTB35, RNU1-80P, HLA-V, ATOSB, AKR1A1, IGDCC4, CCDC183, CCDC159,
FTLP18, LOC124907880, AL157414.1, IGF2BP1, AL450468.2, PNPO, SAMD4A, DGKE, ENSG00000242849, APIP, ENSG00000254010, TSGA10, GET3, PHGR1, LIPC, CDHR3, MIR1268B, MYOM2, ENSG00000267691, ENSG00000255606, ENSG00000232135, RUNX1T1, GRAMD4, THBS2, AC008443.4,
PDIA6, GUCA1A, PHACTR3, COPG1, OTX2-AS1, AL139246.5, IPO4, CIMIP4, ZP1, RAD21L1, MT-CO1, RFPL2, FAXC, REEP1, POP1, ASAP3, PSMB4, CLPTM1L, MYEOV, ENSG00000235032, SLC4A11, DOLPP1, ENSG00000259712, COL20A1, NTSR1,
CCHCR1, AC010163.1, KRTAP10-5, TSPAN5, AC087623.1, SLC50A1, ENSG00000233108, TARS2, ABCC6, C3orf52, AC108727.2, H2AC1, MIR6846, LINC01535, RPS6KA1, ENSG00000215452, ENSG00000234233, GNLY, CYBRD1, SLC2A14, ENSG00000241334, ARAF, RAC2, LILRA2, LINC01093,
ADAMTSL3, AC084782.1, FUS, MBD5, PPP2R2D, ENSG00000261485, AL592211.1, LOXL1, ENSG00000239510, DDX41, TSLIG3C, AC122719.2, CUL3, ENSG00000270434, UNCX, SLC19A1, TPR, WEE1, USP49, IL12B, ZFYVE27, PARD3B, IDH3G, MAU2, TSACC,
NKTR, ANKFN1, ENSG00000259664, C2, GGA3, RASSF1, LAMTOR5-AS1, MTCO3P31, KAZALD1-DT, ARPP21, AFF3, ENSG00000259781, SERPINF1, MYLK3, MIR6769B, ECT2, PAPLN, AC009961.1, NR2F2, BICC1, BRD2, NAA11, PSMC3, RRP1, CR848007.1,
ENSG00000279382, ENSG00000275437, GBA2, ENSG00000275609, ENSG00000236957, OBSCN-AS1, NAA30, ADAMTS9-AS2, ENSG00000232873, AIF1, KLHL26, MIOX, SNX9, MIR7843, BGLAP, LOC124901355, INO80, OAZ1, SLC7A1, TMEM150B, RN7SKP218, AP001107.6, CCT3, TEX51, DROSHA,
WWOX, MAGI2, ALG1L9P, CYP2T3P, CCDC28A-AS1, ENSG00000186369, CMBL, MICB, DERL1, ENSG00000224195, ZNF611, RBM47, ENSG00000254305, ENSG00000228839, APBB1, CEP57, CALM3, DOK7, OCLN, HOPX, TOP3B, MIR4310, MTUS1, GAPDH, TNRC6C-AS1,
TPD52L1, PHF7, SLC35F2, LOC102723971, DNAJC19P2, RPA3, AP001476.1, CAMTA2, CIMIP2B, ENSG00000243993, DNAAF5, HHATL-AS1, SCYL1, DMTN, KLHL6, RFX5-AS1, ENSG00000267422, FAM20C, ENSG00000223433, ST6GALNAC4, AC122688.2, AP3S2, RNF216P1, ENSG00000259635, NTAN1,
SLC16A14, NSRP1, TMEM63C, AC119403.1, SPHK2, LINC00922, SCIN, AC020663.2, CD300LD, LOC124900535, CACNB3, AL513327.1, TUBA8, C10orf67-AS1, MICALL1, ACVRL1, TP53TG5, C18orf15, UTP23, CALN1, HDAC10, RYR2, LGALS7, THSD7A, COL17A1,
ABCA4, ZNF704, SMG6, NXPH3, DENND5B-AS1, RNF145, MAN2B1, ENSG00000245330, LILRA1, ENSG00000275084, TMEM164, EIF2AP4, MAP3K5, KCNJ12, AC007193.1, ENSG00000186152, RHOC, ENSG00000274468, PLEKHF1, CREB3, GSDMB, CLUHP3, CCND2, DDX47, CFAP58-DT,
ENSG00000261239, C1QA, TMEM130, RASA4, PHF21B, KIF26B, STT3A, CD55, PIEZO1P1, DPP9-AS1, ZNF784, KCNQ3, AC114489.1, DNAJB14, LAMTOR4, IYD, ACVR1B, IGHD6-19, LINC01502, INTS3, GTPBP1, AL163974.1, ENSG00000262879, FRMPD1, NRGN,
ADCK2, PPP1R12A-AS1, FRG1HP, ENSG00000224911, CD44, RNF13, ENSG00000257390, LINC01830, ENSG00000203706, LOC100421028, EML2-AS1, PLAAT3, SEL1L3, CPNE8, CLIP2, STX18, C2orf15, AL451042.1, MICU1, GPT2, MARVELD1, SMTN, IDH3B, ENSG00000279649, ZNF423,
ENSG00000277994, LINC01397, WBP2NL, AP3M1, ZNF589, ENSG00000225275, SEPTIN1, PLCH1, MTERF3, HS3ST2, ITGB3BP, NUP93, ELMO2, MIR4309, CLDN14, SLC24A3-AS1, DNAJB5, TMEM263, LINC01523, MRPS14, RPS16, EPB41L4A, ENSG00000267336, ENSG00000267113, DHDDS,
TNNI1, NCK2, GNG8, LINC02076, TMF1, KDM3A, MIR4696, NUBP1, HLX-AS1, ASB2, MPP1, LOC102723566, PIK3CA-DT, HHIPL2, DEFB124, AHSA2P, MIP, SNORA80A, GLI1, UBE4B, LINC00173, GHRL, MIR3675, DAP, IRGQ,
ENSG00000200131, TEX52, AMN, CAVIN3, AC126177.8, RECQL4, FLRT1, SYT5, ACSL3, SRD5A3-AS1, SMG7, HCG25, NAGPA, SH2D7, LTBP4, MIR1197, CX3CR1, MIR6124, RSPH10B, GAL3ST1, NACC2, ZMIZ2, LINC01605, RNF215, HPX,
XPO4, NRSN2, NECTIN3, OBP2B, ADNP2, CHD5, FAAP100, ENSG00000272146, GATD1-DT, CNIH3, HUNK, ENSG00000275480, ENSG00000224367, LINC02963, PKM, AP2B1, ARAP1, RNU6-170P, GPBAR1, MXI1, ENSG00000228903, CEL, AC008735.1, PLEKHH1, ZFTRAF1,
CHI3L1, ERAL1, SNRPD2, AC138028.6, ICA1, EEPD1, KCNQ4, AL445471.2, ATP5F1A, AC093072.1, ENSG00000232515, AL390195.2, AC011468.5, WDR43, AC004882.2, RBM10, MYO7A, ENSG00000233529, TCEANC2, AC009086.2, RNA5SP492, CCDC57, C14orf39, ENSG00000280138, PPP2R2C,
C1QTNF1, DDX23, XRRA1, FADS2, EHD2, ZNF503, SLC22A23, TMEM44, SAAL1, KIAA1671, ANKS1A, RPPH1, ENSG00000260874, HAND2-AS1, PSMA5, CATSPER4, ATP6V1C2, TTYH2, PTDSS2, NOC4L, SNORD3J, ENSG00000243832, PHF12, SULT2B1, ENSG00000225742,
ENSG00000241607, ENSG00000278708, MTCYBP35, AL035420.1, SMOX, BCAR3, MMP11, PRR15L, POU5F1, ITIH1, MUC3A, BMP7, ENSG00000271380, MIR4433B, PCK2, FZD6, PLAC9P1, ITGA7, CAPN12, USP19, PAX8-AS1, SLC5A7, SLC27A3, LINC01648, RASIP1,
ENSG00000250923, CHRM1, UBN1, AC015631.1, OR4S1, NAIF1, AC008870.1, EYA3, RNA5SP301, CPOX, ENSG00000245694, RNA5SP415, SNHG17, LRRFIP2, TTC24, MIR6729, CADPS, ENSG00000224727, PSG3, GFOD2, PRKAG1, TCEA3, MAPT, ENSG00000256971, ENSG00000268295,
ENSG00000205716, ERRFI1, ENSG00000267858, TCL1B, RN7SL178P, ENSG00000234607, MYO9B, GALNT15, LOC124903398, ATF5, ENSG00000227742, LIMS2, LOC390332, ENSG00000242911, KHSRP, LOC124903523, AL353803.2, ENSG00000242759, PRKD2, CCDC71, PJA1, CRYGN, FBXO17, SYNPO, TRBV15,
DCP1B, DLX2-DT, CBLN3, GRIN3B, AL034550.1, NCAM2, ARHGEF10, ATP5PO, FOXN1, CNPY2, FAM133A, RFPL3, ENSG00000253125, FLNA, LOC101928965, REM2, NDST1, CLPTM1, EXTL3-AS1, MT1B, ENSG00000232196, GRIK4, YPEL4, FCRL3, ENSG00000269787,
PRPF39-DT, MICAL2, BCL2L12, ENSG00000124593, TRPM2, GRIN2A, WASHC5, EXOC2, CHKA, PLEKHG5, CCDC121, OSR1, LCNL1, ENSG00000223935, ENSG00000228286, AARS1, FAM186B, CDC37, RN7SKP152, HPCAL4, TSEN54, IQGAP2, AC083799.1, HERC1, TTC28-AS1,
AC010542.4, ANGPTL6, TSTD1, RALGAPA2, AC011479.3, CBR3-AS1, MCRIP1, SIDT1, NOL3, WWTR1, CACNA1E, ENSG00000242242, ENSG00000237276, TRMT112, AC006115.1, MTMR1, PPP1R13L, MT1M, CCKBR, AP3B2, ENSG00000275395, TSPAN11, SHC1, AC099676.1, PTGR3,
BICD1, RPL23AP40, AL450267.1, RN7SL220P, TMEM143, ENSG00000276397, ENSG00000255085, COASY, NT5C2, KLHDC8A, TAC3, SEPTIN11, AK4, DAGLB, PRR27, CREBBP, PTPN6, ATF7, PTOV1, EPAS1, ELL3, BTD, CYP39A1, ENSG00000283198, AP001978.1,
ADORA3, ENSG00000243514, LBHD2, XAGE3, ENSG00000280367, ENSG00000279549, SEPTIN9, CYTH3, AC009120.2, MEIS1, ENSG00000179994, ENSG00000279162, ENSG00000233537, CSGALNACT1, EXOC7, ENSG00000259353, DIO3OS, LINC02633, SUSD4, ANKRD13D, ZNF592, LRRC61, RAB1A, BBS1, SOX6,
BCAT1, AC018761.4, LOC110467521, ZNF114, SORL1, ENSG00000267144, HSPA1A, PROSER1, CARHSP1, IKZF4, MIR200C, ENSG00000278334, RNA5SP131, AP003385.3, PHC1, STARD4-AS1, ENSG00000283151, RPS15AP11, PACSIN1, PDIA4, CX3CL1, AC004917.1, LINC02709, ENSG00000273961, CCDC43,
PARP10, MYLK, LRRC51, ORMDL3, PPM1K-DT, UBE2I, HOXA-AS3, GRK5, MORN3, SLC16A12, PGAP2, ENSG00000227203, JOSD1, UNC13A, NOS3, ENSG00000243531, SLC9A8, LCE6A, LOC124906379, TRIP10, LINC02275, RGS3, ADCY7, ARID3C, CLK2,
AVPR1B-DT, ENSG00000270842, TMEM256, MFAP4, GGN, ENSG00000232756, FBXO45, AP002358.1, HRH1, RN7SKP244, ENSG00000271071, OR2M2, ENSG00000266501, ENSG00000235493, SPATA20, OSM, LOC100130357, STIP1, COX8C, ZKSCAN5, MEN1, PLCD1, LRRC36, ERICH6B, PLCXD2,
SPTBN2, SRGAP1, LMF1, GH1, NIFK, RUFY4, MIR4632, NODAL, ENSG00000248222, DYNC1LI2, CALCB, AC011471.2, MEGF10, RNA5SP211, NXN, RNF187, CTH, OPA1, PIP5KL1, HAUS3, IL27RA, WNK4, ENSG00000262995, ENSG00000267623, HHIPL1,
MARCHF4, AC007950.2, AL355483.2, MIR3664, LOC101928894, SGIP1, BEAN1, TMSB4XP4, NFASC, WDR97, VAV1, CIZ1, ARHGAP21, UBALD1, RNA5SP140, ABHD12, ANKRD28, ZNF48, ATP11A, EPC1, EIF4G1, AC005586.2, CCDC142, BBS12, FCRL2,
DCDC2C, BCAS4, SPATA13, APPL2, ENSG00000234261, ENSG00000265798, COL11A2, TMEM121B, AOC3, NIFKP6, ENSG00000267661, UNC13D, IFFO1, PRAMEF35P, TBXT, LIMD1, KDM1A, ENSG00000197182, ENSG00000243696, NAV2, GRSF1, AC015917.2, TMEM179B, ENSG00000236407, AGK,
DAPK1, NPNT, CEP89, CISTR, ENSG00000270762, LINC03078, RPL21P117, DHRS11, DHCR7, SULF1, RASL10A, TSEN2, SNX22, ENSG00000243766, GBX2-AS1, RBAK, MOB2, C21orf58, ENSG00000248846, CHAD, RPL29, ATG7, ENSG00000267321, MT-TL2, LCTL,
KLK13, ZNF524, BEND6, IL17RC, TTLL9, CSK, TMEM63A, IGHD4-23, DNAH12, FAM221A, CIRBP, BBX, CUTA, HDAC11-AS1, TSNARE1, TBC1D3JP, ANK2, RNU2-71P, KRTAP12-3, KDM4B, IGLVVII-41-1, MLST8, MAN1C1, UBAP1L, PCDHB3,
ABRA, GPBP1L1, IGLC5, TMEM11, LINC02722, GPAA1, ZCWPW1, EME1, NT5C3A, NME2, PKD1L2, CD8A, IGHD3-9, CCDC194, SLC6A9, AP000777.2, MXRA8, ENSG00000177261, KIF5B, LOC105372480, BAIAP2, DHX37, ENSG00000233098, ENSG00000283440, RABL3,
LINC02361, MED15, TMT1B, TLN1, PDCL3, ENSG00000246100, ITIH5, AL596244.1, ENSG00000175604, NOM1, ZNF639, SYT9-AS1, CD33, HYOU1, ENSG00000280431, CNGA4, TBX10, SLC7A5-AS1, KCNA1, ZNF418, NEBL, CKAP5, FAM241A, SNTG1, AP004609.3,
PYROXD2, AC135048.2, DGKG, LOC729254, USF3, ENSG00000249898, ARHGEF1, CTDSP1, LINC00937, PIAS2, DKK2, FBXL16, ENSG00000254791, CAP2, DCST2, ENSG00000224916, HEXD, BCL7C, COX4I1, PTGIR, USB1, TNXB, PKDCC, ENSG00000247853, ENSG00000255518,
POMC, ENSG00000273485, LOC102723544, AL360182.2, AC006947.1, WBP1, S100A16, RPS19BP1, MYO19, AC005921.2, POLM, ENSG00000235790, KCNV1, MIR486-1, DNAI1, TMUB2, SLC45A2, CIMAP1B, KIF2B, MYO3A, LTB4R2, CADM2, IQCK, ZNF875, C22orf23,
EMX1, CHRNA1, TDRKH-AS1, STX12, GRK2, LINC02965, MIR5088, AGPAT1, TMEM258, ENSG00000277129, DUSP3, FAAP24, PANK4, IL17RA, ENSG00000246095, ULK1, IL17RE, FITM2, ENSG00000231920, ENSG00000225857, HOXA10, CTAGE12P, ENSG00000249112, TTC41P, RNU5E-6P,
CIITA, CHRM3-AS2, RCN3, MIR7973-2, VPREB3, NEAT1, TIPIN, C9orf163, ENSG00000178082, AIP, MRPL27, ANKRD33, KIAA0753, NCEH1, POU6F2-AS1, CCDC12, TGFA, SAMMSON, LOC107985579, AC137834.2, BICRAL, HAPLN2, FGD5, LOC100421527, ENSG00000232249,
RIMS3, MORN1, MIR3927, GARNL3, ANO9, LOC100420053, ENSG00000270393, EBNA1BP2, TMEM184A, TBCB, FANCA, TMEM255B, LOC124900530, RNU1-132P, POP4, AL137078.1, HADHB, CHRNA9, CAMSAP3, RPS18P11, SNORD116-8, OPLAH, RB1, PPAN, AC007406.1,
LOC100420205, CAPN3, ENSG00000223984, PROCR, DCHS1, SPSB3, UBAP2L, HABP4, DYNC1I2, ENSG00000230273, KCNN2, KRT16P5, STMN2, MZB1, AC003986.3, HYDIN, CTSC, PRSS55, FNTB, PFDN5, PRAME, Z82249.1, LINC01470, RNF220, SASH3,
STARD5, ENSG00000229388, B4GALT3, PTAFR, GOSR1, TCF7L1, CELSR1, REL-DT, ENSG00000280254, CAPNS1, ENSG00000279372, PRMT1, FTCD, MT-TH, PRPH, GCNA, OGFOD3, RN7SKP46, CD63, SLC44A2, CYP4B1, EGLN2, ENSG00000228829, ENSG00000254271, MIR4697HG,
TYRO3, CALB2, AL117190.2, ENSG00000272383, EOLA1-DT, ENSG00000279539, OXR1, LOC107984643, RNA5SP296, CNOT12, LOC124900372, GET1, LOC105375233, C1R, ENSG00000260285, AC010271.2, ARHGAP5, PTPRJ, PANK2, IPO13, RNU6-1310P, LAT, AGXT2, FOXJ1, AL354872.2,
GABBR1, P2RX7, AC104664.1, ENSG00000271414, EFNB1, PADI2, WIF1, AAMP, ENSG00000255149, FCGRT, ENSG00000242324, ENSG00000230290, CAMKK1, MAFTRR, ADSS1, DNMT3B, EXOC1L, IL10, AP003071.4, B4GALT7, PDGFA, ENSG00000243507, ETV7, EGFL8, DPY19L2P5,
CCDC88A, RN7SL263P, MUC6, PRAG1, ZSCAN32, SMCR2, CIPC, ENSG00000250309, ZNF687, SNORD35B, POU6F2, C8orf74, OMP, CILP, LRBA, FOSL2, TPRA1, SMYD3, NAPRT, ZFP92, CTF1, CFAP144, FYTTD1, LOC107984948, TMEM277P,
ENSG00000159239, CACNB2, ENSG00000249887, ENSG00000252190, ENSG00000235988, IRF3, GATA6, GCSAM, ENSG00000166104, OGG1, CLN3, LINC00658, VAT1, AC127521.1, DYSF, MYL6B-AS1, MIR2276, EPHA10, VPS41, IQUB, SPATA21, VSTM5, KCNG4, ENSG00000246560, ENSG00000187988,
FAM174A-DT, NUDT5, MIR1301, ENSG00000279756, AL022329.3, AC008738.2, C5orf47, DUSP9, ACKR5, TRBV24OR9-2, CLDN25, DDX1, DNM2, TMEM178A, SH3RF2, NPHP3, DHX34, C11orf52, AZGP1, MTCYBP16, IL17B, DSG1-AS1, LRRC75B, COMP, C12orf76,
MRPL51, MIR589, XG, CACNA1H, SARS2, AC068790.9, GNAS-AS1, ZFAS1, TBX4, OLFM2, LOC124900433, IFNAR2, AC008632.1, MRAP, PYGM, MAPKAP1, CORO1C, LRP8, RNF166, ELAPOR1, NCR3, DNTTIP1, AC137630.4, PKP4, E4F1,
PPIL2, IL17A, SPINDOC, TBC1D10C, CD1B, ENSG00000263293, ACAP2, NIN, AC106745.1, ENSG00000238001, PRRX2-AS1, PM20D1, PCM1, HAS2-AS1, RPL6P19, RNU7-137P, TCF3, CCNB1, LOC124902542, MIR3159, ZNF558, VEGFC, CST2, ATP1B2, CHD8,
SEC14L1, LMO1, PRDX1, ENSG00000279433, KHDC1, ADAM23, LLGL2, AC024619.1, PSME1, PTPN13, PEDS1-UBE2V1, ENSG00000223485, MIR6783, LRRN2, AL354836.1, WDR5, MYL7, DPP10, RHEX, DDX55, IGLC1, AC010761.4, CEMP1, CXXC1, SCLY,
ZBTB4, SKP2, ASIP, GPN3, LINC02848, MCUB, AF001548.2, GOLGA2P11, SNAI3-AS1, NOVA1-DT, ENSG00000267628, TGFBR1, LRRC73, CD9, FGFR1, PLAAT5, AC018653.3, MTCO3P13, PPP1CC, OSBPL9, UXS1, ALMS1P1, SNORD55, ABCC1, PARN,
RNU6-274P, GDPD2, MARCHF9, MATCAP1, DMAC2L, OR4D2, SIGLEC15, CNOT6, MATN1, LINC01229, ORC4, DDX49, TKT, FGF6, LOC101928266, SYT1, DTD1, CLEC16A, ANKRD20A11P, EMSY, ENSG00000235042, BEST2, LRP1, CNTROB, VPS8,
AC234917.1, PTPRE, VEGFA, PHACTR2P1, RHOA, CEP95, ENSG00000283525, CDCA3, CIART, STIM1, MIR6780A, KRT16P4, ENSG00000250105, NEUROG2, ENSG00000158747, CAPN1-AS1, SLC13A3, ZNF503-AS2, ENSG00000279879, DDX11, YWHAB, KIAA0930, SETBP1, ENSG00000276057, MGST2,
HLA-DMB, DBNDD2, RNU4-82P, ACTB, ENSG00000270945, ENSG00000272677, ITSN2, ENSG00000224361, ZCCHC2, KIN, NOP56, CCDC9B, ENSG00000280233, ENSG00000218902, NDST4, TAGLN, GARIN5A, FAM219A, UBXN10, PCIF1, ENSG00000224713, MIR5087, ENSG00000219163, HSPA5-DT, PFDN4P1,
EIF2S1, LOC100288803, TRAPPC3, FSCN1, SRPX, AL355076.2, ZNF511, TRO, CELSR3, SMOC1, RNA5SP64, TEDC2, CST3, CLEC11A, AC008443.3, IL23A, SLC5A9, AC100872.2, RBM47-AS1, CRYBB2P1, TSGA10IP, BHLHA15, GPSM2, CCNY, KAT8,
KCNC4, CR559946.1, SCNN1A, LINC01871, POU2AF1, LOC441179, TECPR1, ABCA7, ZNF432, PCSK4, SPHKAP, IPO8, FAM135A-AS1, ENSG00000232668, POLR1HASP, SLC47A1, ANO1, LOC124900329, SPAG8, ENSG00000230444, POMT2, SYNGR1, MIR6784, ZBTB10, AL021707.8,
ENSG00000267191, NPHP3-ACAD11, ENSG00000215483, QTMAN, MADD, GRAMD2A, PACS1, SSH2, TNFRSF13B, ENSG00000248708, AL355483.1, REXO1, RN7SL364P, ZNF571, AC015688.6, LHX5, PPARA, TPSG1, MAP7, PMEL, MTMR4, LPAR3, DUSP11, ENSG00000237092, BMP3,
AC114271.1, ENSG00000278045, KRTAP10-12, IGLV10-54, SLC12A9-AS1, AC007787.1, ENSG00000235944, ENSG00000249735, FBLN1, NOP53, CTNNA2, AC010327.5, ADCY3, ADISSP, ENSG00000251148, DAAM2-AS1, CNKSR1, CD6, AC011747.2, ENSG00000256984, AC007384.1, SLC39A1, ING1, ASAH1, ADCY6,
WFS1, TTC21A, PRDM11, LINC00668, ACTR3, RSF1, EHBP1-AS1, TMEM80, CNTN2, TAX1BP1, CRIP2, STK10, RPL37P19, AC243960.1, ENSG00000280202, AC120498.6, AC095057.2, VCF2, ERGIC1, AC009126.1, CYC1, MKNK1, JRKL, PDE4DIPP6, GLCE,
MUCL3, MUC4, AC105935.1, RNU6-660P, NAV1, DDIT4, RNU6-722P, ENSG00000267708, LOC100422528, ENSG00000279637, BICRA, INPP5D, AC127024.2, LRRC8C, ENSG00000259227, HOXA2, RPS29, IGLV1-47, GSE1, AC009812.1, MIR4710, ATP2A1, CD276, FH, MIGA2,
AC008667.3, LINC01923, ATN1, ZGRF1, MMEL1-AS1, GABRA5, LINC02763, OLFM1, ANGPT4, KRTAP10-4, ENSG00000235319, PRMT5-DT, HTR1A, UBTF, ENSG00000255292, BPIFB9P, FES, DHX58, RINL, MIR4436A, ENSG00000259603, ARHGAP19-SLIT1, ZBTB3, RALGDS, MFSD2A,
ENSG00000251450, MB, SSBP3, KLKP1, AC068473.2, AC010997.3, C20orf144, ARL6IP6, FIMP1, AL078604.2, ESPN, SLC5A10, GSX2, PIGQ, SLC8A2, METTL25B, MAPRE3, RNU6ATAC16P, AHNAK2, L2HGDH, ODR4, ATF7-NPFF, UBAC2, LHFPL4, ENSG00000256028,
KRT75, AC068205.1, SH3GLB2, ZYX, NPDC1, GAP43, AC011483.1, CYP2A13, AC018558.2, AC067969.2, HS3ST5, ENSG00000271357, ENSG00000270110, HECTD3, ENSG00000268518, TESMIN, CASTOR1, HEATR3, DNPEP, OSCAR, MTCYBP22, KLK10, MIR6165, MALL, PLAAT4,
TP53I3, C1orf210, SAMD12, ECH1, MAFA-AS1, ENSG00000260549, RNU6-604P, MCM5, LINC03036, NECAB2, LOC105373390, ENSG00000279073, AC105219.3, PRDM8, ENSG00000253669, AC009108.2, DRC10, LINC02029, ELMO1, RCC1, ATG4C, SYNPR, SLC22A7, AC096649.1, KLC4,
ENSG00000260776, ZNF277, AL357936.1, TTC9, TSPAN3, ENSG00000270024, ENSG00000277599, AQP3, ADAP1, CTSA, TNS2, ENSG00000258960, ENSG00000265179, ENSG00000215368, ZSCAN5B, PRRG3, CA4, GEMIN6, PNPLA8, CABP7-DT, TNFRSF1B, HMGN2, CLNS1A, SUPT3H, BCORL1,
AC027682.2, LOC107986777, TRIM52, AP001628.2, PCGF1, ETNK2, PLOD1, DRG2, HMBOX1, DDX28, CELF1, RELT, VWCE, ATP6V1B1, SLC27A1, UQCRC1, ENSG00000279822, CD86, OVOL1-AS1, LMNB2, ENSG00000249786, ZNF804B, NIPSNAP2, ANAPC16, SPN,
AC022367.1, NEIL1, LOC100887072, ENSG00000255254, LOC392787, NRG3-AS1, MRPS28, MIR5682, LINC02367, BX255925.1, MUC1, ASTL, ENSG00000229358, KIF1A, OPN4, SNX8, CCDC28B, GABRB2, WDFY4, MME, AL031432.3, ENSAP1, SOX1-OT, NFX1, RUNDC1,
ENSG00000230289, JUP, TMEM63B, ZNF250, CRELD1, TTC7A, AP001180.4, ENSG00000279877, GDPD5, TRIM46, TLCD3B, AP2A1, NGFR, GLRA1, RPL21P7, LY6K, MFSD11, ARAP1-AS2, LOC107984851, ZDHHC5, WARS1, STAB1, RBAK-RBAKDN, CYFIP1, PIGW,
GH2, ZNF205, SNRPD3, ISLR2, SEMA3B, ENSG00000259356, POLRMT, ARHGEF7, CHN2, THAP9, TNFRSF14, ACAP1, GHRHR, IQCB1, LINC00958, LAMA4, CYP2S1, ENSG00000224963, CCDC181, ATG16L2, ENSG00000266824, ENSG00000225992, SAP30L, LOC105379178, GMPPA,
ASCC2, ENSG00000218018, LINC01474, MCOLN1, INO80E, PLEKHG2, EPC1-AS1, ENSG00000130703, HOTAIR, MON1B, DCC, FNDC1-IT1, OBSL1, OR7C1, LRRC31, AC135178.6, CSRNP1, AMZ1, LOC105372441, SELENOH, RPTOR, RUVBL1, CMTM3, ENSG00000259033, CCDC51,
HSD17B14, CCNP, GPC1, RPS2P45, ENSG00000213016, RABGAP1, SLC48A1, AC079031.1, LOC100129434, ZNF284, ENSG00000141979, AKT1, HDGF, FST, LIX1L-AS1, ALKBH3, RHBDL2, CDK12, MAN2C1, LINC01460, BASP1-AS1, METTL13, RDH12, LAG3, EPN2,
SMIM24, ENSG00000254225, RPS4XP10, AC013394.1, AC245884.1, ENO3, ZNF850-DT, SNORA68, MIR3178, ENSG00000249669, LOC105372165, AC134508.1, ENSG00000255508, COPS5, ZDHHC16, SNORD116-21, CTU1, LDLRAD3, SORBS3, LINC00619, AK5, PTPN5, RCVRN, MROH1, PCGF2,
MAP4K3-DT, SFXN5, IGSF22, TLN2, ENSG00000277830, TPM4, TMEM191A, YPEL2, ENSG00000133961, ENSG00000245112, ENSG00000243498, LBX1-AS1, NIFK-AS1, ANKDD1A, MPV17, DESI1, CPEB4, PTGES3L, ATXN7, PPARGC1B, PDP2, ENSG00000235120, TTLL4, SPINK4, FAM50A,
AC074194.1, HEBP1, ARR3, ENDOU, ARMCX6, ABCC10, ZEB1, CPVL, ODAD1, LOC124906189, ENSG00000259316, FUT2, MAPK15, TRBV3-1, RPS21, LOC644909, CD19, EHBP1, ILF3, AC004771.2, DYNC1LI2-DT, CDK5RAP2, PPP2R5D, ENSG00000243705, AC007731.3,
CIMIP6, YIPF6, CSTBP1, AK1, MARK2, IGLV4-3, LINC02525, ENSG00000228340, TMEM87B, PLA2G4C, SGCE, DCAF6, CYP27B1, CTIF, CES1, LAPTM5, SVEP1, LARP6, CBY1, PTPRF, SDC3, TLX1, LINC00659, CASP8, HSP90AB1,
ENSG00000224078, MBL3P, NDUFB2, NR0B2, NECTIN4, LINC01955, EIF5A, ENSG00000230201, METTL17, AC090948.3, SATB2-AS1, OAZ2, ZNF696, LINC00261, GRM2, UNC5CL, PTPN21, RELCH, FHIP2B, SCUBE1, ERC2, BMAL2, LOC105370670, ENSG00000233216, AP006621.2,
ENSG00000275675, TOP1MT, PDPN, AC010729.2, FFAR2, UBXN8, RPS21-DT, CAMK2N2, SELENOW, SYNPO2L-AS1, SSBP2, RANBP1, AEBP1, NUDT18, RNA5SP357, PJA2, KCNS1, UNC93B1, COPE, HSD17B1-AS1, AC064805.1, ENSG00000253445, GANAB, C19orf81, AC090360.1,
RAB35, PLPPR1, MIR5587, VAC14, RNU7-129P, GP1BA, SEMA4F, YPEL3, IGHD2-2, LINC02583, CILP2, AC091182.2, SCHIP1, CFAP77, ENSG00000259788, AC006111.2, ENSG00000279480, MIR4324, CABP5, PPP3CA, RNA5SP388, FAM91A1, NFIC, LINC01956, NECTIN1-AS1,
MSMP, LIM2, TCHP, ZNF641, STARD10, RASGRP4, FN3KRP, RPS11P4, MELK, FUCA1, CACNG5, PAF1, FOXN3, SLC38A8, ENSG00000272694, ARTN, RNU6-73P, ADGRB1, EP300, ENSA, PRAME-AS, ENSG00000254054, NELFCD, AMHR2, ENSG00000233829,
ASS1P11, CA9, KLHDC4, PKD1, CYP4F3, MIAT, USP54, AC004877.1, LOC100288123, AL356017.1, STPG2, PCNX4-DT, HOOK2, MUC17, PLA2G2A, OAT, SP7, FUT3, SRPK2, LINC02160, LINC02746, TEX2, TBL2, AUP1, ADGRG7,
AC067960.1, SSTR5-AS1, IFT38, WDR46, ZNF557, ENSG00000223313, ENSG00000228938, GRM8, GP1BB, ENSG00000257198, HMBS, PRR12, AL133387.1, TMEM132B, HERC3, AL110503.1, S100A13, LINC02148, ENSG00000279422, LGALSL, ZNF26, SHROOM1, SETBP1-DT, RAB13, SLC30A5,
ZNF415, ARNT2-DT, RBM4, SLIT2, LINC01954, ENSG00000271040, CEP63, RNU4-81P, SNORD118, TMEM86B, CD37, EIF3H, RPSAP31, AC106875.2, NEPRO-AS1, CNGA2, MT-TI, PRDM4-AS1, USP5, RSRC2, AL024474.2, ENSG00000228522, RNF25, LINC01206, S100A10,
WHR1, CEP43, AC068205.2, RPRD1B, ENSG00000283479, RBFA, ENSG00000225463, XPOT, AAAS, ELFN2, LINC03011, PPM1B, PRSS2, RN7SKP171, HSF4, LRRC23, PRDM6-AS1, ARHGAP25, HNF1A-AS1, VMA22, ANXA4, AL592431.2, MED16, CRHR2, PRKAR1B,
RNA5SP151, NR4A3, AC068724.1, NUDT14, PLAC8, MIR6737, MIR190B, MIR6826, VEPH1, PEPD, PLAUR, MNT, ENSG00000270204, RIDA, WWP1-AS1, ENSG00000279029, KMT5C, RNA5SP55, SF3B3, ZNF189, HIKESHI, CDH15, CYTH2, AL691482.3, SRSF10,
ENSG00000258531, CRX, MIR1228, CSNK2A1, ATP13A1, H3-3A, LAMB2, SP6, KRT17P3, CEACAMP1, ELL, ENSG00000225739, SPMAP2L, PILRB, TAB1, FBRSL1, ADAMTS6, RCC1L, RTN4R, ENSG00000279648, ST14, PDPR, ARHGEF39, ENSG00000229999, ENSG00000230140,
ATP2C2, KCNK7, MIR486-2, LOC100419512, AC104237.3, STXBP2, CSMD2-AS1, SEMA5B, NGLY1, DPP6, ATP6V0E1, HIGD1B, ARRB1, AC136475.5, ARHGEF9, TRPV1, NRP2, SESTD1, PRCC, PRRT2, FAM222B, LYPD6B, HLX, MIR6830, MYL6B,
PPAN-P2RY11, LYPD6, TIMM17A, BACH1-IT1, MT-TP, TTC36-AS1, GJA1, DNMT3A, LINC00445, WDR11-DT, ENSG00000253348, ZNF638, ENSG00000229407, LOC388248, TRAPPC2L, C1orf226, ENSG00000273066, BHLHE40-AS1, SLC35F5, PTPRN, CISD3, EVA1CP5, RAB39A, SYNPO2L, SAMD14,
ADTRP, KLK6, ATF7IP2, CCDC82, AL022313.3, BICDL1, SNRPB2, MRPL2, AL109811.1, ENTPD6, FMNL1, CAPG, LAD1, NUDT2, LCE1D, ANK1, DZIP1, CELSR2, LOC124902453, PTK7, FAM178B, ENSG00000204584, AP003355.2, RAMP3, KMT2D,
AL356108.1, ENSG00000225138, LOC101929538, USP32, DDB2, ENSG00000231933, CRHR1, GRIA3, ENSG00000279752, ENSG00000256843, ZNF630, NBEAP4, APOL1, ATP10D, TRIM28, AC011824.1, ENSG00000274977, AC018730.1, HACL1, CANT1, TMEM191C, U2AF1L4, NEU2, CLUL1, GDF5,
RPH3AL, AC011676.1, TP53BP1, EXOC6B, ENSG00000255457, CASP9, PRKD3, CLDN7, CFAP45, CALCA, ENSG00000213620, ENSG00000258957, FAM170B, RNU7-23P, AF124730.1, ENSG00000239544, TNRC18, ARF4, AC138028.5, KCNQ1, ENSG00000250560, PROCA1, LGALS3BP, GML, ZNF740,
SUPT6H, ENSG00000266960, RUNDC3A, MIR5008, CYMP, ENSG00000196933, ZNF438, CTCFL, KCNJ11, CDK8P1, CACYBP, AGFG2, LINC00222, HUS1, LAT2, SMARCD2, ACRP1, PRPF19, ENSG00000216676, TSC22D1, UEVLD, LSM7, ENSG00000254610, RNA5SP77, ZFYVE21,
ENSG00000225156, LEF1-AS1, FAM3D, TMEM60, RPL7L1, ENSG00000237674, ENSG00000223519, TUBB, SRP68, ENSG00000243038, ENSG00000180019, ENSG00000251529, TFAP2E-AS1, OCIAD1, CCDC187, MAST2, LOC124900226, AC120114.2, CHRM4, SLC18A2, GPHA2, MIR6767, LINC00408, MIR4285, LINC01015,
CABP2, SACK1G, ATG9B, SP8, ENSG00000231160, NPIPB11, TDRKH, AC002310.2, SMC1A, MIR5189, REX1BD, AL583852.1, ENSG00000257433, SND1, CLDN5, ETFB, RNA5SP383, ZIC1, CGN, C2orf76, CLIP3, MIR4323, AC015936.2, ENSG00000249740, PPAT
